transition metal ion binding
Saccharomyces cerevisiae S288C, Gene Ontology annotations

Binding to a transition metal ions; a transition metal is an element whose atom has an incomplete d-subshell of extranuclear electrons, or which gives rise to a cation or cations with an incomplete d-subshell. Transition metals often have more than one valency state. Biologically relevant transition metals include vanadium, manganese, iron, copper, cobalt, nickel, molybdenum and silver.

Identifier: GO:0046914
Parent terms: is a metal ion binding
Child terms with annotated genes: iron ion binding (27); copper ion binding (24); zinc ion binding (595); nickel cation binding (1); manganese ion binding (10); cadmium ion binding (2); cobalt ion binding (2)
Aspect: molecular function
Further genes annotated only to more specific terms: 641
Evidence codes: IEA electronic annotation

Genes annotated directly (2):
- CCC2 (Cu(2+)-transporting P-type ATPase CCC2): enables, IEA
- PCA1 (cation-transporting P-type ATPase PCA1): enables, IEA
